FGF signaling pathway WP152
Danio rerio, FishEnrichr library WikiPathways 2018

Set type: genes taking part in a curated pathway

Genes (91):
gemin2, map2k1, fgfr2, srfa, badb, fgf2, egr2a, cbl, eif4ea, mapk14a, fgf14, junba, fgfrl1b, tbx16, fgf8a, fgf17, rps6kb1b, fgfrl1a, fgf24, fgfr3, pla2g4aa, fgfr1a, etv4, mapk14b, atf7a,
bmp4, mapkapk2a, fgf7, nr2f5, araf, gsc, mapk8b, egr1, sh3gl2a, rps6ka3a, frs2b, sox32, fosab, sh3glb1b, ptpn11a, sh3glb2b, tbx16l, mapk12a, fgf16, eef2k, fgf13b, shcbp1, map2k6, fgf3, usf1l,
rasgrf2b, sp1, sp8b, elk4, cdh1, sp8a, mapkapk5, nras, etv5b, eif4e1b, noto, etsrp, fgf13a, chrd, fgf23, fgf6a, mapk1, myca, fgf11a, mycn, zgc:55558, mapk3, rps6kal, grb2b, mapk7,
fgf1a, plcg1, sh3gl1b, atf3, fgfr1op2, sox17, map3k7, fgf5, snai1a, sh3gl3b, snai2, fgf8b, tbxta, egr2b, fgf19, sp9
